microRNA set: fatty acid metabolic process
Species: Homo sapiens
Database: miEAA, miRPathDB GO Biological process mature

microRNAs (7):
hsa-miR-124-3p, hsa-miR-125a-5p, hsa-miR-126-3p, hsa-miR-130a-3p, hsa-miR-155-5p, hsa-miR-33a-5p, hsa-miR-3678-5p
